Relations of Homo sapiens MAS1 in MSigDB transcription factor motif sets, through Pathway Commons

MAS1 has its expression controlled by FOXO4.